Organism: Aspergillus nidulans FGSC A4
Source: Gene Ontology annotations
Aspect: biological process
Evidence codes: IEA electronic annotation

Genes annotated directly (1):
- ANIA_11072 (diacylglycerol acyltransferase type 2A): involved in, IEA

GO term: intracellular triglyceride homeostasis
A homeostatic process involved in the maintenance of a steady state level of triglyceride within a cell.
Identifier: GO:0035356
Synonyms: cellular triglyceride homeostasis
Parent terms: is a intracellular chemical homeostasis; is a triglyceride homeostasis
